tRNA (guanine(7)-N2)-methyltransferase activity
Canis lupus familiaris, Gene Ontology annotations

Catalysis of the reaction: guanosine(7) in tRNA + S-adenosyl-L-methionine = H+ + N(2)-methylguanosine(7) in tRNA + S-adenosyl-L-homocysteine.

Identifier: GO:0160118
Parent terms: is a N-methyltransferase activity; is a tRNA (guanine) methyltransferase activity
Aspect: molecular function
Evidence codes: IEA electronic annotation

Genes annotated directly (1):
- THUMPD3 (THUMP domain 3 tRNA guanosine methyltransferase): enables, IEA
